sensory perception of umami taste
Homo sapiens, Gene Ontology annotations

The series of events required to receive an umami taste stimulus, convert it to a molecular signal, and recognize and characterize the signal. Umami taste is the savory taste of meats and other foods that are rich in glutamates. This is a neurological process.

Identifier: GO:0050917
Synonyms: umami taste perception
Parent terms: is a sensory perception of taste
Aspect: biological process
Evidence codes: IBA biological aspect of ancestor; IDA direct assay; IEA electronic annotation; ISS sequence or structural similarity

Genes annotated directly (4):
- CALHM1 (calcium homeostasis modulator 1): involved in, ISS; IEA
- RGS21 (regulator of G protein signaling 21): involved in, IEA
- TAS1R1 (taste 1 receptor member 1): involved in, IDA PMID:11917125; IBA; IEA
- TAS1R3 (taste 1 receptor member 3): involved in, IDA PMID:11917125; IBA; IEA
